Organism: Mus musculus
Source: Gene Ontology annotations
Aspect: biological process
Evidence codes: IBA biological aspect of ancestor; IDA direct assay; IEA electronic annotation; IGI genetic interaction; IMP mutant phenotype; ISO sequence orthology

Genes annotated directly (6):
- Slitrk3 (SLIT and NTRK-like family, member 3): acts upstream of or within, IGI with Nlgn2 (occurs in neuron; occurs in hippocampus) PMID:29107521; IMP (occurs in neuron; occurs in hippocampus) PMID:29107521; IMP (occurs in hippocampus pyramidal cell layer) PMID:29107521; IMP (occurs in hippocampus stratum radiatum) PMID:29107521
- Zdhhc12 (zinc finger, DHHC domain containing 12): involved in, IMP PMID:25025157; IEA; ISO
- Nrxn2 (neurexin II): involved in, IDA PMID:21424692; IBA; IEA
- Nrxn3 (neurexin III): involved in, IBA
- Nrxn1 (neurexin I): involved in, IDA PMID:21424692; IDA PMID:15620359; IBA; IEA
- Nlgn2 (neuroligin 2): acts upstream of or within, IGI with Slitrk3 (occurs in neuron; occurs in hippocampus) PMID:29107521; IMP (occurs in neuron; occurs in hippocampus) PMID:29107521; IMP (occurs in CA1 pyramidal cell layer) PMID:29107521 | involved in, IDA PMID:15620359

GO term: gephyrin clustering involved in postsynaptic density assembly
The clustering process in which gephyrin molecules are localized to distinct domains in the postsynaptic density as part of postsynaptic density assembly. Gephyrin is a component of the postsynaptic protein network of inhibitory synapses.
Identifier: GO:0097116
Parent terms: is a protein localization to synapse; part of postsynaptic density assembly
